Organism: Gallus gallus
Source: Gene Ontology annotations
Aspect: biological process
Evidence codes: IDA direct assay

Genes annotated directly (1):
- NKX2-5 (NK2 homeobox 5): involved in, IDA PMID:15329343

Further genes annotated to more specific terms (49):
SMAD10 BMPR1B DLX5 HEYL SLC39A5 BMPR2 LEFTY1 SMAD9 SCUBE2 SMAD6 NFIA ADAMTS7 SMAD5 CHRD SCUBE3 LOC121108244 BMP8A SOSTDC1 LOC101751669 BMP5 RGMA BMPR1A MSX1 BMP7 PDCD4
ATF2 ADAMTS12 BMP4 SCUBE1 GDF5 BMP10 BMP6 GDF2 HIVEP1 A0A8V0ZRX3 A0A8V0YHH6 FAM83G WNT3A SOX9 SFRP1 ACVRL1 GDF6 ATVR1 NOG DDX5 SMAD4 BMP2 SCX WNT1

GO term: response to BMP
Any process that results in a change in state or activity of a cell or an organism (in terms of movement, secretion, enzyme production, gene expression, etc.) as a result of a bone morphogenetic protein (BMP) stimulus.
Identifier: GO:0071772
Synonyms: response to BMP stimulus; response to bone morphogenetic protein stimulus
Parent terms: is a response to growth factor
Child terms with annotated genes: cellular response to BMP stimulus (49)
